# Serine/threonine-specific protein phosphatase/bis(5-nucleosyl)-tetraphosphatase

Organism: Caenorhabditis elegans
Source: WormEnrichr library InterPro Domains 2019
Set type: genes whose proteins contain a domain or belong to a family

Genes (11):
- gsp-1 (Serine/threonine-protein phosphatase PP1-alpha)
- gsp-2 (Serine/threonine-protein phosphatase PP1-beta)
- gsp-3 (Serine/threonine-protein phosphatase PP1-gamma)
- gsp-4 (Serine/threonine-protein phosphatase PP1-delta)
- let-92 (Serine/threonine-protein phosphatase 2A catalytic subunit)
- pef-1 (Serine/threonine-protein phosphatase with EF-hands pef-1)
- pph-4.1 (Serine/threonine-protein phosphatase 4 catalytic subunit 1)
- pph-4.2 (Serine/threonine-protein phosphatase 4 catalytic subunit 2)
- pph-5 (Serine/threonine specific protein phosphatases domain-containing protein;Serine/threonine-protein phosphatase 5)
- pph-6 (Serine/threonine-protein phosphatase 6 catalytic subunit)
- tax-6 (Serine/threonine-protein phosphatase 2B catalytic subunit)
